Horizontal basal cell, Brain
Mus musculus, CellMarker 2.0

Cell Ontology: CL:0002169
Papers: The role of the NMD factor UPF3B in olfactory sensory neurons. eLife 2020 (PMID 32773035)
Tissue: Brain
Condition: normal

Marker genes (1):
- Krt5 (keratin 5): experiment (PMID 32773035)
